Organism: Homo sapiens
Source: DSigDB
Evidence: PubChem bioassay activity

Targets (4):
- NR3C1 (nuclear receptor subfamily 3 group C member 1): Potency 54.8805 uM
- NFE2L2 (NFE2 like bZIP transcription factor 2): Potency 34.3413 uM; Ratio Potency (uM) 46.682 uM
- AHR (aryl hydrocarbon receptor): AhR Potency (uM) 10.8597 uM; Potency 30.6067 uM
- AR (androgen receptor): Potency 48.9123 uM; Ratio Potency (uM) 48.9123 uM

Compound: Mepanipyrim
